Organism: Dictyostelium discoideum
Source: Gene Ontology annotations
Aspect: molecular function
Evidence codes: IBA biological aspect of ancestor; IEA electronic annotation

Genes annotated directly (1):
- hgd: enables, IEA; IBA

GO term: homogentisate 1,2-dioxygenase activity
Catalysis of the reaction: homogentisate + O2 = 4-maleylacetoacetate + H+.
Identifier: GO:0004411
Parent terms: is a oxidoreductase activity, acting on single donors with incorporation of molecular oxygen, incorporation of two atoms of oxygen
